inositol-1,3,4,5,6-pentakisphosphate 2-kinase activity
Xenopus tropicalis, Gene Ontology annotations

Catalysis of the reaction: 1D-myo-inositol 1,3,4,5,6-pentakisphosphate + ATP = 1D-myo-inositol hexakisphosphate + ADP + H+.

Identifier: GO:0035299
Synonyms: inositol pentakisphosphate 2-kinase activity
Parent terms: is a inositol pentakisphosphate kinase activity
Aspect: molecular function
Evidence codes: IBA biological aspect of ancestor; IEA electronic annotation

Genes annotated directly (1):
- ippk (inositol-pentakisphosphate 2-kinase): enables, IEA; IBA
